# HDMs demethylate histones

Organism: Homo sapiens
Source: Harmonizome dataset Reactome Pathways 2014
Set type: pathway

Genes (23):
- ARID5B (AT-rich interaction domain 5B)
- H3C1 (H3 clustered histone 1)
- H3C15 (H3 clustered histone 15)
- H4C1 (H4 clustered histone 1)
- KDM1A (lysine demethylase 1A)
- KDM1B (lysine demethylase 1B)
- KDM2A (lysine demethylase 2A)
- KDM2B (lysine demethylase 2B)
- KDM3A (lysine demethylase 3A)
- KDM3B (lysine demethylase 3B)
- KDM4A (lysine demethylase 4A)
- KDM4B (lysine demethylase 4B)
- KDM4C (lysine demethylase 4C)
- KDM4D (lysine demethylase 4D)
- KDM5A (lysine demethylase 5A)
- KDM5B (lysine demethylase 5B)
- KDM5C (lysine demethylase 5C)
- KDM5D (lysine demethylase 5D)
- KDM6A (lysine demethylase 6A)
- KDM6B (lysine demethylase 6B)
- KDM7A (lysine demethylase 7A)
- PHF2 (PHD finger protein 2)
- PHF8 (PHD finger protein 8)

Link: http://www.reactome.org/PathwayBrowser/#/R-HSA-3214842
